Organism: Danio rerio
Source: Alliance of Genome Resources disease annotations
Evidence codes: IEA electronic annotation

Associated genes (1):
- pex10 (peroxisomal biogenesis factor 10): implicated via orthology, IEA based on PEX10 (Hsa)

Disease: peroxisome biogenesis disorder 6B
A peroxisomal biogenesis disorder that is characterized by the overlapping phenotypes of neonatal adrenoleukodystrophy and infantile Refsum disease and that has material basis in compound heterozygous mutation in the PEX10 gene on chromosome 1p36.
Identifier: DOID:0081435
Synonyms: PBD6B
Parent terms: is a autosomal recessive disease; is a peroxisomal biogenesis disorder
